Organism: Homo sapiens
Source: Harmonizome dataset HMDB Metabolites of Enzymes
Set type: metabolite
Association: protein-metabolite associations by manual literature curation
Measurement: association by literature curation

Genes (81):
- ACAP1 (ArfGAP with coiled-coil, ankyrin repeat and PH domains 1)
- ASAP1 (ArfGAP with SH3 domain, ankyrin repeat and PH domain 1)
- ATP10A (ATPase phospholipid transporting 10A (putative))
- ATP10B (ATPase phospholipid transporting 10B (putative))
- ATP10D (ATPase phospholipid transporting 10D (putative))
- ATP11A (ATPase phospholipid transporting 11A)
- ATP11B (ATPase phospholipid transporting 11B (putative))
- ATP11C (ATPase phospholipid transporting 11C (ATP11C blood group))
- ATP8A1 (ATPase phospholipid transporting 8A1)
- ATP8A2 (ATPase phospholipid transporting 8A2)
- ATP8B1 (ATPase phospholipid transporting 8B1)
- ATP8B2 (ATPase phospholipid transporting 8B2)
- ATP8B3 (ATPase phospholipid transporting 8B3)
- ATP8B4 (ATPase phospholipid transporting 8B4 (putative))
- ATP9A (ATPase phospholipid transporting 9A)
- CAVIN2 (caveolae associated protein 2)
- CNGA4 (cyclic nucleotide gated channel subunit alpha 4)
- INPP5D (inositol polyphosphate-5-phosphatase D)
- INPPL1 (inositol polyphosphate phosphatase like 1)
- PIGA (phosphatidylinositol glycan anchor biosynthesis class A)
- PIGB (phosphatidylinositol glycan anchor biosynthesis class B)
- PIGC (phosphatidylinositol glycan anchor biosynthesis class C)
- PIGF (phosphatidylinositol glycan anchor biosynthesis class F)
- PIGG (phosphatidylinositol glycan anchor biosynthesis class G (EMM blood group))
- PIGH (phosphatidylinositol glycan anchor biosynthesis class H)
- PIGL (phosphatidylinositol glycan anchor biosynthesis class L)
- PIGM (phosphatidylinositol glycan anchor biosynthesis class M)
- PIGN (phosphatidylinositol glycan anchor biosynthesis class N)
- PIGO (phosphatidylinositol glycan anchor biosynthesis class O)
- PIGQ (phosphatidylinositol glycan anchor biosynthesis class Q)
- PIGS (phosphatidylinositol glycan anchor biosynthesis class S)
- PIGT (phosphatidylinositol glycan anchor biosynthesis class T)
- PIGU (phosphatidylinositol glycan anchor biosynthesis class U)
- PIGV (phosphatidylinositol glycan anchor biosynthesis class V)
- PIGW (phosphatidylinositol glycan anchor biosynthesis class W)
- PIGX (phosphatidylinositol glycan anchor biosynthesis class X)
- PIGY (phosphatidylinositol glycan anchor biosynthesis class Y)
- PIGZ (phosphatidylinositol glycan anchor biosynthesis class Z (Gwada blood group))
- PIK3C3 (phosphatidylinositol 3-kinase catalytic subunit type 3)
- PIK3CA (phosphatidylinositol-4,5-bisphosphate 3-kinase catalytic subunit alpha)
- PIK3CB (phosphatidylinositol-4,5-bisphosphate 3-kinase catalytic subunit beta)
- PIK3CD (phosphatidylinositol-4,5-bisphosphate 3-kinase catalytic subunit delta)
- PIK3CG (phosphatidylinositol-4,5-bisphosphate 3-kinase catalytic subunit gamma)
- PIP4P1 (phosphatidylinositol-4,5-bisphosphate 4-phosphatase 1)
- PIP4P2 (phosphatidylinositol-4,5-bisphosphate 4-phosphatase 2)
- PISD (phosphatidylserine decarboxylase)
- PITPNA (phosphatidylinositol transfer protein alpha)
- PITPNB (phosphatidylinositol transfer protein beta)
- PITPNC1 (phosphatidylinositol transfer protein cytoplasmic 1)
- PITPNM1 (phosphatidylinositol transfer protein membrane associated 1)
- PITPNM2 (phosphatidylinositol transfer protein membrane associated 2)
- PITPNM3 (PITPNM family member 3)
- PLA1A (phospholipase A1 member A)
- PLCB1 (phospholipase C beta 1)
- PLCB2 (phospholipase C beta 2)
- PLCB3 (phospholipase C beta 3)
- PLCB4 (phospholipase C beta 4)
- PLCD1 (phospholipase C delta 1)
- PLCD3 (phospholipase C delta 3)
- PLCD4 (phospholipase C delta 4)
- PLCE1 (phospholipase C epsilon 1)
- PLCG1 (phospholipase C gamma 1)
- PLCG2 (phospholipase C gamma 2)
- PLCH1 (phospholipase C eta 1)
- PLCH2 (phospholipase C eta 2)
- PLCXD1 (phosphatidylinositol specific phospholipase C X domain containing 1)
- PLCXD2 (phosphatidylinositol specific phospholipase C X domain containing 2)
- PLCXD3 (phosphatidylinositol specific phospholipase C X domain containing 3)
- PLCZ1 (phospholipase C zeta 1)
- PLEKHA8 (pleckstrin homology domain containing A8)
- PLSCR1 (phospholipid scramblase 1)
- PLSCR2 (phospholipid scramblase 2)
- PLSCR3 (phospholipid scramblase 3)
- PLSCR4 (phospholipid scramblase 4)
- PLSCR5 (phospholipid scramblase family member 5)
- PLTP (phospholipid transfer protein)
- PREX1 (phosphatidylinositol-3,4,5-trisphosphate dependent Rac exchange factor 1)
- PTDSS1 (phosphatidylserine synthase 1)
- PTDSS2 (phosphatidylserine synthase 2)
- PTEN (phosphatase and tensin homolog)
- TPTE2 (transmembrane phosphoinositide 3-phosphatase and tensin homolog 2)

Gene list: PIP3(18:1(11Z)/20:3(5Z,8Z,11Z))
Link: http://www.hmdb.ca/metabolites/HMDB10156
